Disease: hyperimmunoglobulinemia D periodic fever syndrome
Species: Mus musculus
Database: Rat Genome Database disease ontology annotations
Description: A hyperimmunoglobulin syndrome that is characterized as periodic fever from early infancy accompanied by elevated serum C-reactive protein and that has material basis in homozygous or compound heterozygous mutation in the gene encoding mevalonate kinase (MVK) on chromosome 12q24.
Identifier: DOID:0081450
Synonyms: hyper IgD syndrome; hyper IgD syndromes; HYPERIMMUNOGLOBULIN D WITH PERIODIC FEVER; hyperimmunoglobulinemia D; hyperimmunoglobulinemia D and periodic fever syndrome; periodic fever, Dutch type
Parent terms: is a hyperimmunoglobulin syndrome
Evidence codes: IAGP association of genotype and phenotype; ISO sequence orthology

Genes annotated directly (1):
- Mvk (mevalonate kinase): IAGP from MouseDO; ISO from OMIM; ISO from ClinVar PMID:10369261
